Meacham syndrome
Homo sapiens, Orphanet rare diseases and associated genes

A very rare disorder of sex development characterized by atypical internal and external genital development, presenting as ambiguous or female-appearing external genitalia despite a 46,XY karyotype. It is also associated with diaphragmatic defects, complex congenital cardiac malformations, pulmonary abnormalities, and, in some cases, splenic and renal anomalies.

Identifier: ORPHA:3097
Parent terms: is a Syndrome with 46,XY difference of sex development; is a Syndrome with difference of sex development of gynecological interest; is a Syndromic uterovaginal malformation

Associated genes (1):
- WT1 (WT1 transcription factor): disease-causing germline mutation(s), PMID:17853480 PMID:21959952
